Convulsions
Homo sapiens, DisGeNET, curated associations

UMLS: C4048158
Class: Sign or Symptom

Associated genes (102):
- BCHE (butyrylcholinesterase): score 0.33; CTD; 3 papers
- ACHE (acetylcholinesterase (Yt blood group)): score 0.31; CTD; 2 papers
- ABCC2 (ATP binding cassette subfamily C member 2): score 0.31; CTD; 1 papers
- CNR1 (cannabinoid receptor 1): score 0.31; CTD; 1 papers
- IL6 (interleukin 6): score 0.31; CTD; 1 papers
- KCNA2 (potassium voltage-gated channel subfamily A member 2): score 0.31; CTD; 1 papers
- MECP2 (methyl-CpG binding protein 2): score 0.31; CTD; 1 papers
- PRKCD (protein kinase C delta): score 0.31; CTD; 1 papers
- PTGS2 (prostaglandin-endoperoxide synthase 2): score 0.31; CTD; 1 papers
- CDKL5 (cyclin dependent kinase like 5): score 0.31; CTD; 1 papers
- SIGMAR1 (sigma receptor chaperone 1): score 0.31; CTD; 1 papers
- HCN1 (hyperpolarization activated cyclic nucleotide gated potassium channel 1): score 0.31; CTD; 1 papers
- ABAT (4-aminobutyrate aminotransferase): score 0.30; CTD; 1 papers
- ACAT1 (acetyl-CoA acetyltransferase 1): score 0.30; CTD; 1 papers
- ADCYAP1 (adenylate cyclase activating polypeptide 1): score 0.30; CTD; 1 papers
- ADORA2A (adenosine A2a receptor): score 0.30; CTD; 1 papers
- ADRA1B (adrenoceptor alpha 1B): score 0.30; CTD; 1 papers
- AGT (angiotensinogen): score 0.30; CTD; 1 papers
- ALAD (aminolevulinate dehydratase): score 0.30; CTD; 1 papers
- ALPL (alkaline phosphatase, biomineralization associated): score 0.30; CTD; 2 papers
- APEX1 (apurinic/apyrimidinic endodeoxyribonuclease 1): score 0.30; CTD; 1 papers
- APOE (apolipoprotein E): score 0.30; CTD; 1 papers
- ATP7A (ATPase copper transporting alpha): score 0.30; CTD; 1 papers
- BDNF (brain derived neurotrophic factor): score 0.30; CTD; 3 papers
- CAT (catalase): score 0.30; CTD; 3 papers
- CCK (cholecystokinin): score 0.30; CTD; 1 papers
- CHAT (choline O-acetyltransferase): score 0.30; CTD; 1 papers
- CHRM1 (cholinergic receptor muscarinic 1): score 0.30; CTD; 5 papers
- CHRNA3 (cholinergic receptor nicotinic alpha 3 subunit): score 0.30; CTD; 1 papers
- CHRNA4 (cholinergic receptor nicotinic alpha 4 subunit): score 0.30; CTD; 2 papers
- CHRNA5 (cholinergic receptor nicotinic alpha 5 subunit): score 0.30; CTD; 2 papers
- CHRNA7 (cholinergic receptor nicotinic alpha 7 subunit): score 0.30; CTD; 5 papers
- CHRNB4 (cholinergic receptor nicotinic beta 4 subunit): score 0.30; CTD; 2 papers
- CLU (clusterin): score 0.30; CTD; 1 papers
- CRH (corticotropin releasing hormone): score 0.30; CTD; 6 papers
- CYP11A1 (cytochrome P450 family 11 subfamily A member 1): score 0.30; CTD; 1 papers
- DBT (dihydrolipoamide branched chain transacylase E2): score 0.30; GENOMICS_ENGLAND; 1 papers
- DRD1 (dopamine receptor D1): score 0.30; CTD; 2 papers
- DRD2 (dopamine receptor D2): score 0.30; CTD; 3 papers
- DRD3 (dopamine receptor D3): score 0.30; CTD; 1 papers
- FAAH (fatty acid amide hydrolase): score 0.30; CTD; 1 papers
- FGF2 (fibroblast growth factor 2): score 0.30; CTD; 1 papers
- FOXG1 (forkhead box G1): score 0.30; CTD; 1 papers
- FOS (Fos proto-oncogene, AP-1 transcription factor subunit): score 0.30; CTD; 4 papers
- GABRA5 (gamma-aminobutyric acid type A receptor subunit alpha5): score 0.30; CTD; 1 papers
- GAD2 (glutamate decarboxylase 2): score 0.30; CTD; 2 papers
- GAMT (guanidinoacetate N-methyltransferase): score 0.30; CTD; 1 papers
- GNB3 (G protein subunit beta 3): score 0.30; CTD; 1 papers
- GRIK1 (glutamate ionotropic receptor kainate type subunit 1): score 0.30; CTD; 1 papers
- HTR1A (5-hydroxytryptamine receptor 1A): score 0.30; CTD; 3 papers
- HTR1B (5-hydroxytryptamine receptor 1B): score 0.30; CTD; 1 papers
- IDH2 (isocitrate dehydrogenase (NADP(+)) 2): score 0.30; CTD; 1 papers
- IFNB1 (interferon beta 1): score 0.30; CTD; 1 papers
- IL1B (interleukin 1 beta): score 0.30; CTD; 1 papers
- IMPA1 (inositol monophosphatase 1): score 0.30; CTD; 1 papers
- INS (insulin): score 0.30; CTD; 2 papers
- KCNJ11 (potassium inwardly rectifying channel subfamily J member 11): score 0.30; CTD; 1 papers
- KCNQ2 (potassium voltage-gated channel subfamily Q member 2): score 0.30; CTD; 1 papers
- LEP (leptin): score 0.30; CTD; 1 papers
- LETM1 (leucine zipper and EF-hand containing transmembrane protein 1): score 0.30; CTD; 1 papers
- MT3 (metallothionein 3): score 0.30; CTD; 1 papers
- NGF (nerve growth factor): score 0.30; CTD; 1 papers
- NGFR (nerve growth factor receptor): score 0.30; CTD; 1 papers
- NOS1 (nitric oxide synthase 1): score 0.30; CTD; 1 papers
- NOS2 (nitric oxide synthase 2): score 0.30; CTD; 1 papers
- NPY (neuropeptide Y): score 0.30; CTD; 3 papers
- OPRK1 (opioid receptor kappa 1): score 0.30; CTD; 2 papers
- OPRM1 (opioid receptor mu 1): score 0.30; CTD; 2 papers
- OXT (oxytocin/neurophysin I prepropeptide): score 0.30; CTD; 6 papers
- PAM (peptidylglycine alpha-amidating monooxygenase): score 0.30; CTD; 1 papers
- PDYN (prodynorphin): score 0.30; CTD; 1 papers
- POLG (DNA polymerase gamma, catalytic subunit): score 0.30; CTD; 2 papers
- POMC (proopiomelanocortin): score 0.30; CTD; 6 papers
- PVALB (parvalbumin): score 0.30; CTD; 1 papers
- REST (RE1 silencing transcription factor): score 0.30; CTD; 1 papers
- SLC1A1 (solute carrier family 1 member 1): score 0.30; CTD; 1 papers
- SLC2A1 (solute carrier family 2 member 1): score 0.30; CTD; 3 papers
- SLC6A1 (solute carrier family 6 member 1): score 0.30; CTD; 1 papers
- SLC6A2 (solute carrier family 6 member 2): score 0.30; CTD; 1 papers
- SLC8A1 (solute carrier family 8 member A1): score 0.30; CTD; 1 papers
- SLC8A3 (solute carrier family 8 member A3): score 0.30; CTD; 1 papers
- SOD2 (superoxide dismutase 2): score 0.30; CTD; 1 papers
- SST (somatostatin): score 0.30; CTD; 3 papers
- SSTR2 (somatostatin receptor 2): score 0.30; CTD; 1 papers
- SYN2 (synapsin II): score 0.30; CTD; 1 papers
- TBCD (tubulin folding cofactor D): score 0.30; CTD; 1 papers
- TCF4 (transcription factor 4): score 0.30; CTD; 1 papers
- TRH (thyrotropin releasing hormone): score 0.30; CTD; 2 papers
- TSC1 (TSC complex subunit 1): score 0.30; CTD; 1 papers
- TSC2 (TSC complex subunit 2): score 0.30; CTD; 2 papers
- SLC30A1 (solute carrier family 30 member 1): score 0.30; CTD; 1 papers
- MPDZ (multiple PDZ domain crumbs cell polarity complex component): score 0.30; CTD; 1 papers
- NRP2 (neuropilin 2): score 0.30; CTD; 1 papers
- PNKP (polynucleotide kinase 3'-phosphatase): score 0.30; CTD; 1 papers
- GHRL (ghrelin and obestatin prepropeptide): score 0.30; CTD; 1 papers
- RBFOX1 (RNA binding fox-1 homolog 1): score 0.30; CTD; 1 papers
- CNNM2 (cyclin and CBS domain divalent metal cation transport mediator 2): score 0.30; CTD; 1 papers
- PLPPR1 (phospholipid phosphatase related 1): score 0.30; CTD; 1 papers
- SLC17A7 (solute carrier family 17 member 7): score 0.30; CTD; 1 papers
- SLC12A5 (solute carrier family 12 member 5): score 0.30; CTD; 1 papers
- MIB1 (MIB E3 ubiquitin protein ligase 1): score 0.30; CTD; 1 papers
- PIGM (phosphatidylinositol glycan anchor biosynthesis class M): score 0.30; CTD; 1 papers
